Organism: Mus musculus (genes given as human orthologs)
Source: Harmonizome dataset ChEA Transcription Factor Binding Site Profiles
Set type: transcription factor binding site profile
Association: gene-transcription factor binding site profile associations from low-throughput or high-throughput transcription factor functional studies
Measurement: association by data aggregation

Genes (1022):
AACS, ABCA12, ABCA4, ABCB6, ABCB9, ABCC1, ABCC2, ABCC4, ABCC5, ABHD12, ABHD5, ABI1, ACACB, ACAP2, ACO2, ACTL7B, ACYP1, ADAM23, ADAMTSL4, ADAT2, ADCY1, ADCY7, ADCY8, ADD3, ADGB,
ADGRL2, ADGRL4, ADH7, ADK, ADO, ADSS1, AGA, AGL, AHR, AIP, AK5, AKAP6, AKAP7, AKIP1, AKR1A1, AKR1E2, AKT3, AKTIP, ALDH1A1, ALDH8A1, ALG10B, ALOX5AP, ALS2, AMPD3, ANGEL1,
ANGPT1, ANK3, ANKRD16, ANKRD44, ANKRD7, ANXA1, AOPEP, AOX1, AP5Z1, APIP, APOL6, APOOL, APPBP2, APPL2, ARAP2, AREG, ARFGAP3, ARHGAP18, ARHGAP23, ARHGAP32, ARHGAP5, ARHGDIB, ARHGEF28, ARRDC4, ASB3,
ASF1A, ASGR1, ATF1, ATG16L2, ATG5, ATL2, ATP1B1, ATP5MC3, ATP8B4, ATRNL1, ATXN7L3B, AUTS2, AVPI1, AVPR1A, AXIN2, B3GALNT2, B3GNT2, BABAM2, BAX, BBS5, BBS9, BCAR3, BCL2L14, BCL6, BET1,
BFSP2, BLVRB, BMP4, BMP6, BMP8A, BMPER, BMPR1A, BRD10, BRI3BP, BTBD3, BTC, BTG1, BUD31, C1GALT1, C2orf80, C3orf80, C5orf24, C6, CA2, CACHD1, CACNA1D, CACNA1E, CACNA2D1, CACNA2D3, CALHM4,
CALHM5, CAMK1D, CAP2, CAPN7, CASP6, CAT, CATSPER1, CAVIN2, CAVIN3, CBR3, CCDC90B, CCL1, CCL8, CCNT2, CD164, CD247, CD302, CD34, CD3G, CD9, CDADC1, CDC34, CDC42BPA, CDC42EP3, CDC50CP,
CDH11, CDH2, CDH8, CDH9, CDK19, CDK5RAP2, CDKN1A, CDKN2B, CDKN3, CDS2, CEBPB, CEP170, CEP20, CEP290, CEP57L1, CEP68, CEP70, CES1, CFAP36, CGRRF1, CHIC2, CHN2, CHORDC1, CHPF2, CHPT1,
CHRM3, CHST11, CHST15, CHSY1, CILK1, CILP2, CITED2, CKAP2L, CLASP1, CLCA3P, CLCN1, CLDN3, CLDN4, CLEC1A, CLHC1, CLN5, CLSTN1, CLTC, CLXN, CNTN1, CNTNAP5, COIL, COL14A1, COL1A2, COL4A1,
COL5A1, COLEC10, COMMD6, COPG1, COQ7, COQ8A, CORO7, COX20, COX6C, CPNE8, CPPED1, CPT1A, CR1L, CR2, CREG1, CRELD1, CREM, CRIM1, CRYBG1, CRYZ, CSMD3, CST6, CSTB, CSTF2T, CTNNA1,
CTNND1, CTSB, CTSO, CUTC, CXCL5, CYP1B1, CYP39A1, CYTH3, DAAM2, DAB2IP, DAGLB, DAP, DAPK1, DAPP1, DCAF6, DCLK2, DCN, DCTD, DDC, DDR2, DENND2B, DENND4C, DESI2, DHX35, DHX37,
DHX40, DHX57, DIPK1A, DIRAS2, DLGAP1, DLX2, DOCK5, DOK1, DPPA4, DPYD, DSC3, DTWD1, DTX4, DUSP1, DUSP4, DYNLL2, DYNLRB2, E2F6, ECD, ECM1, EDNRB, EEA1, EEF1A2, EEIG1, EFL1,
EFNA5, EFNB2, EFR3A, EGLN3, EHF, EIF3H, EIF4E3, EMC2, EMC7, EMSY, ENAH, ENC1, ENPP5, ENTPD5, EPB41, EPHB3, EPHX1, EPM2A, EPS8L3, ERC2, ERCC4, ESD, ESR1, ETAA1, ETNPPL,
ETS1, ETS2, EXD1, EXOC6, EXT1, EYA1, EYA4, F3, FAM131B, FAM135B, FAM13C, FAM241A, FAM43A, FANCL, FAT4, FBF1, FBLIM1, FBXL3, FBXO33, FCHSD2, FCSK, FDFT1, FETUB, FGD3, FGF10,
FGF23, FGF7, FGL2, FJX1, FKBPL, FLACC1, FLVCR1, FMNL2, FN1, FNBP1, FNTA, FOXA2, FOXD1, FOXP1, FOXQ1, FRK, FRMD6, FRMD8, FSCN1, FSHR, FTH1, FTL, FYN, FZD6, FZD7,
G6PD, GABARAPL1, GABRP, GADD45G, GALK2, GALR1, GAS1, GATD1, GBE1, GCFC2, GCLC, GCLM, GCNT1, GDI2, GDNF, GIN1, GIPC2, GJA1, GLI2, GLIS3, GLYCAM1, GOLIM4, GOLPH3, GOLPH3L, GORAB,
GPC5, GPC6, GPCPD1, GPR161, GPR85, GPT2, GRB10, GRB14, GRIA2, GRID1, GRIP2, GRK5, GRM1, GSAP, GSTA3, GSTA4, GSTM1, GSTM2, GSTM3, GSTM4, GVINP1, GZF1, H1-2, HABP2, HACE1,
HAPLN1, HAPSTR1, HAS2, HBP1, HECA, HERC3, HES1, HFE, HHEX, HINT3, HIPK2, HMOX1, HS3ST5, HSD17B7, HTR7, IDH1, IFIT3, IFTAP, IGF1, IGF2BP2, IGFBP3, IGFBP7, IKBKG, IL15, IL33,
IL7, INF2, INHBB, INSIG2, IPMK, IPO13, IPO9, IRAG1, IRF2BP2, IRF2BPL, IRS1, IRS2, ITGA8, ITGB2, ITPR2, IVD, IZUMO1, JAG1, KANSL2, KCNA4, KCNAB1, KCNF1, KCNH3, KCNH5, KCNJ2,
KCNV1, KCTD17, KDELR2, KHDRBS3, KICS2, KIF1B, KIF26B, KIF2A, KIFAP3, KIR3DL2, KITLG, KLF12, KLF4, KLF5, KLF6, KLF9, KLHDC8A, KLHL21, KMT2A, KNSTRN, KRAS, KREMEN1, KTN1, L3MBTL3, LACTB,
LAMA2, LAMA4, LAMC1, LAMC2, LAPTM4B, LAYN, LBH, LCP1, LDAF1, LDLRAD4, LEFTY1, LEMD3, LHFPL2, LIFR, LILRB4, LMCD1, LMF1, LMNA, LMO7, LNPK, LNX1, LPL, LPP, LRBA, LRCH1,
LRIG2, LRMDA, LRP12, LRP2, LRP8, LRRC49, LRRC4C, LRRC75B, LRRK1, LYPD6B, LYPLAL1, LYVE1, MACF1, MACIR, MAF, MAFF, MAFG, MAGI3, MAGOHB, MAMDC2, MAML2, MAN1A1, MAN2A1, MAOA, MAP3K1,
MAP3K4, MAP3K9, MAP4K3, MAPK8, MARCHF7, MARCKS, MAT2B, MATN2, MB21D2, MC3R, MCFD2, MCM9, MCOLN2, MCUB, MDFIC, MDM2, MEGF9, MEIS1, METTL15, MGMT, MGST2, MICU1, MID1, MIMS2, MKRN2,
MLH3, MLYCD, MMADHC, MMD, MMS19, MN1, MPEG1, MRC2, MREG, MRPL13, MRPL14, MRPL33, MRPL38, MRPL57, MRPS18A, MRTFA, MSANTD3, MTAP, MTDH, MTMR12, MUC20, MUC3A, MYCBP2, MYH9, MYO16,
NALCN, NAPB, NAV1, NCBP2, NCOA7, NDUFB3, NEK7, NETO2, NEUROD4, NFYB, NHSL1, NHSL3, NIPAL2, NIT2, NOAZFP, NOS1AP, NPEPPS, NPNT, NQO1, NR1D2, NR2F2, NRXN1, NSD1, NSMCE2, NTS,
NUAK1, NUBPL, NUDT13, NUP88, OASL, OAT, OIT3, OLA1, OPA1, OPCML, OPRM1, OSBPL8, OSCAR, OSER1, OSGIN1, OSMR, OXR1, P4HA1, PACC1, PACSIN2, PAH, PAIP1, PAK6, PAM, PAPPA,
PARD6G, PAWR, PBX1, PBX4, PC, PCDH20, PCDH7, PCDH9, PCLO, PCTP, PDC, PDGFC, PDIA4, PDLIM3, PDZRN3, PEAK1, PELI2, PEX2, PEX5L, PFDN1, PGAP1, PGD, PHF3, PHLDA1, PHOSPHO1,
PHTF2, PHYHIPL, PI15, PI4K2A, PIGK, PIK3CA, PIK3CB, PIK3CD, PIK3CG, PIP4P2, PITPNM1, PJA2, PKD1, PKDCC, PKM, PLA2G4A, PLA2G6, PLAAT1, PLAC8L1, PLAUR, PLEKHA3, PLEKHG6, PLN, PLPP2, PLRG1,
PLXDC2, PLXNA2, POLQ, POLR2J, POLR3K, POU2F1, POU4F1, PPARD, PPDPF, PPIF, PPM1D, PPM1H, PPP1R12A, PPP1R12B, PPP1R3A, PPP2R5A, PPP2R5E, PPP4R2, PRAG1, PRDX1, PRDX6, PREP, PREX2, PRKAA1, PRKAR2B,
PRKCD, PRKG1, PRR13, PRRT1, PRRT3, PRRX1, PSMG1, PSPC1, PTCD1, PTGIR, PTGR1, PTGR2, PTGS2, PTP4A1, PTPRK, PTPRM, PTTG1IP, PTX3, PUM3, PXDC1, PYGB, QPCT, RAB10, RAB24, RAB32,
RAB3C, RAB3GAP1, RABEP1, RABL2A, RAF1, RAI14, RALGPS2, RANBP6, RASA4, RASGRP3, RASL11B, RASSF6, RASSF8, RBFOX1, RBFOX2, RBKS, RBMY1A1, RCAN2, REV3L, RGMA, RGMB, RGS10, RGS4, RHOU, RICTOR,
RIDA, RLIG1, RMDN2, RND3, RNF115, RNF139, RNF141, RNF216, ROCK2, RORB, RPL10A, RPL5, RPS12, RPS15A, RPS6, RSPO2, RTP4, RUSF1, RXRA, S1PR3, SAMD4A, SAMD5, SARAF, SASH1, SCAMP1,
SCEL, SCFD2, SCML4, SCPEP1, SCYL1, SCYL3, SDCCAG8, SEC24D, SEC63, SEMA3E, SEMA4A, SEMA6D, SENP5, SERAC1, SERPINA12, SERPINB9, SERPINE1, SERPINF1, SERTAD3, SETBP1, SFRP2, SGK1, SGO2, SH3BP5, SH3RF2,
SHISA2, SHLD1, SIK2, SIM1, SIM2, SIPA1L2, SIX4, SLC16A9, SLC1A4, SLC20A2, SLC22A12, SLC22A16, SLC22A23, SLC25A30, SLC30A1, SLC30A10, SLC30A4, SLC35E3, SLC39A10, SLC40A1, SLC41A2, SLC44A3, SLC48A1, SLC4A4, SLC52A3,
SLC66A3, SLC67A2, SLC6A5, SLC7A11, SLMAP, SLPI, SMAD3, SMC5, SMNDC1, SNRPD3, SNX1, SNX13, SNX22, SNX29, SNX4, SOAT1, SOCS3, SOCS5, SORBS2, SORCS1, SORCS3, SOX13, SP3, SPATA19, SPATS2,
SPCS3, SPIC, SPMIP3, SPP2, SPRED1, SPTSSA, SQOR, SQSTM1, SRA1, SRP9, SRXN1, SSC4D, SSPN, SSR3, ST3GAL1, ST3GAL2, ST3GAL4, ST7, ST8SIA4, STARD13, STC2, STIM2, STRN, STXBP5L, STYK1,
SUB1, SULF1, SUMO2, SWT1, SYNC, SYNE1, SYNJ2, SYNPO2, SYT10, TALDO1, TANC1, TANC2, TATDN3, TAX1BP1, TBC1D14, TBC1D23, TBC1D32, TBCE, TBCEL, TBL1XR1, TBXAS1, TCF4, TCF7L2, TCFL5, TCIM,
TENT4B, TERF2, TFPI, TGFB2, TGIF1, TGM3, TIAM2, TKT, TMC6, TMC7, TMEFF1, TMEFF2, TMEM108, TMEM117, TMEM14A, TMEM174, TMEM179, TMEM242, TMEM44, TMEM63A, TMEM64, TMPRSS6, TMTC2, TMTC3, TMTC4,
TNC, TNFRSF11B, TNFRSF1A, TNRC6B, TOGARAM2, TOM1, TOMM20, TP53INP1, TPD52L1, TPM1, TRAM2, TRIB1, TRPM8, TSC2, TSEN2, TSKU, TSPAN2, TSPAN3, TTC33, TTC36, TTC9, TTLL1, TTLL11, TUBA3E, TUBB3,
TUBE1, TWF1, TWIST1, TXLNB, TXN, TXNDC5, TXNRD1, UBC, UBE2V2, UBE2Z, UBE4A, UBL3, UBR5, UNC5B, USP20, USP42, USPL1, UTRN, VASN, VCAN, VEGFA, VEGFC, VMP1, VPS13A, VPS8,
VSTM4, VTA1, VWA5B2, WAPL, WASF1, WASHC3, WDR81, WDR91, WDSUB1, WNT5A, XXYLT1, YAE1, YAF2, YES1, YIPF5, YPEL5, YWHAG, YWHAZ, ZBTB18, ZBTB20, ZBTB48, ZBTB8A, ZBTB8B, ZC3H11A, ZC3HAV1,
ZDHHC17, ZDHHC20, ZFAND2B, ZFAT, ZFPM2, ZMAT4, ZMIZ1, ZNF148, ZNF208, ZNF365, ZNF410, ZNF519, ZNF652, ZNF706, ZNF761, ZNRF3, ZRSR2P1, ZSCAN12, ZSCAN2, ZWINT, ZYX, ZZEF1

Gene set: NRF2-20460467-MEF-MOUSE
Study: PMID:20460467
